# bethanechol

Organism: Homo sapiens
Source: DrugCentral

Targets (4):
- CHRM1 (cholinergic receptor muscarinic 1): agonist; pKi 4; gpcr
- CHRM4 (cholinergic receptor muscarinic 4): agonist; pKi 4; gpcr
- CHRM3 (cholinergic receptor muscarinic 3): agonist; mechanism of action; pKi 4.2; gpcr
- CHRM2 (cholinergic receptor muscarinic 2): agonist; mechanism of action; pKi 4; gpcr
